Organism: Mus musculus
Source: MSigDB 2026.2.Mm, Mammalian Phenotype Ontology

Members (6):
Foxo1, Hif1a, Fgf8, Nkx2-5, Pax9, Tbx1

Gene set: MP_PHARYNGEAL_ARCH_ARTERY_HYPOPLASIA
decrease in the number of normal cells in normal arrangement in the pharyngeal arch artery, typically resulting in decreased size
Exact source: MP:0012492
